Organism: Homo sapiens
Source: Gene Ontology annotations
Aspect: molecular function
Evidence codes: IBA biological aspect of ancestor; IDA direct assay; IEA electronic annotation; ISS sequence or structural similarity

Genes annotated directly (2):
- GLYATL1 (glycine-N-acyltransferase like 1): enables, IDA PMID:22475485; IEA; IBA
- GLYATL1B (glycine-N-acyltransferase like 1B): enables, IEA; ISS; IBA

GO term: L-glutamine N-acyltransferase activity
Catalysis of the reaction: acyl-CoA + L-glutamine = CoA + N-acyl-L-glutamine.
Identifier: GO:0047946
Parent terms: is a L-amino-acid N-acetyltransferase activity
